# cell activation involved in immune response

Organism: Sus scrofa
Source: Gene Ontology annotations
Aspect: biological process
Evidence codes: IEA electronic annotation

A change in the morphology or behavior of a cell resulting from exposure to an activating factor such as a cellular or soluble ligand, leading to the initiation or perpetuation of an immune response.

Genes annotated directly (1):
- GBF1 (golgi brefeldin A resistant guanine nucleotide exchange factor 1): involved in, IEA

Further genes annotated to more specific terms (104):
- A0A4X1W6J7
- A0A5G2QHB7
- A0A8W4F7R3
- APP (amyloid beta precursor protein)
- BATF (basic leucine zipper ATF-like transcription factor)
- CCL3L1 (chemokine (C-C motif) ligand 3-like 1)
- CD19 (CD19 molecule)
- CD244 (CD244 molecule)
- CD74 (CD74 molecule)
- CDH17 (cadherin 17)
- CHGA (chromogranin A)
- CLNK (cytokine dependent hematopoietic cell linker)
- CORO1A (coronin 1A)
- CRACR2A (calcium release activated channel regulator 2A)
- CX3CR1 (C-X3-C motif chemokine receptor 1)
- DLL1 (delta like canonical Notch ligand 1)
- DNASE1 (deoxyribonuclease 1)
- DNASE1L3 (deoxyribonuclease 1L3)
- DOCK10 (dedicator of cytokinesis 10)
- DYSF (dysferlin)
- ENPP3 (ectonucleotide pyrophosphatase/phosphodiesterase 3)
- ENTPD7 (ectonucleoside triphosphate diphosphohydrolase 7)
- EOMES (eomesodermin)
- EXOSC3 (exosome component 3)
- EXOSC6 (exosome component 6)
- F2RL1 (F2R like trypsin receptor 1)
- FCER1A (Fc epsilon receptor Ia)
- FCER1G (Fc epsilon receptor Ig)
- GAPT (GRB2 binding adaptor protein, transmembrane)
- GATA3 (GATA binding protein 3)
- GNAQ (G protein subunit alpha q)
- GPR15LG (G protein-coupled receptor 15 ligand)
- GPR183 (G protein-coupled receptor 183)
- GRP (gastrin releasing peptide)
- HAVCR2 (hepatitis A virus cellular receptor 2)
- HSPD1 (heat shock protein family D (Hsp60) member 1)
- ICAM1 (intercellular adhesion molecule 1)
- IFI35 (interferon induced protein 35)
- IFN-ALPHA-1 (interferon-alpha-1)
- IFN-ALPHA-10 (interferon-alpha-10)
- IFN-ALPHA-15 (interferon-alpha-15)
- IFN-ALPHA-8 (interferon-alpha-8)
- IFN-DELTA-2 (interferon-delta-2)
- IFN-DELTA-6 (interferon-delta-6)
- IFN-OMEGA-2 (interferon-omega-2)
- IFN-OMEGA-5 (interferon omega 7)
- IFN-OMEGA-7 (interferon omega 7)
- IFNB1 (interferon beta 1)
- IFNE (interferon epsilon)
- IFNG (interferon gamma)
- IL10 (interleukin 10)
- IL2 (interleukin 2)
- IL21 (interleukin 21)
- IL6 (interleukin 6)
- IL6R (interleukin 6 receptor)
- IRF4 (interferon regulatory factor 4)
- ITGAL (integrin subunit alpha L)
- KIT (KIT proto-oncogene, receptor tyrosine kinase)
- KMT2A (lysine methyltransferase 2A)
- LBP (lipopolysaccharide binding protein)
- LFNG (LFNG O-fucosylpeptide 3-beta-N-acetylglucosaminyltransferase)
- LOC100155760 (interferon omega 1)
- LOC100156936 (interferon alpha-11)
- LOC100737904 (interferon alpha-1-like)
- LY9 (lymphocyte antigen 9)
- MDK (midkine)
- MEN1 (menin 1)
- MFNG (MFNG O-fucosylpeptide 3-beta-N-acetylglucosaminyltransferase)
- MTOR (mechanistic target of rapamycin kinase)
- NFKBIZ (NFKB inhibitor zeta)
- NMI (N-myc and STAT interactor)
- P49879
- PCYT1A (phosphate cytidylyltransferase 1A, choline)
- PHF14 (PHD finger protein 14)
- PLCG2 (phospholipase C gamma 2)
- PLXNA1 (plexin A1)
- POU2AF1 (POU class 2 homeobox associating factor 1)
- PSEN1 (presenilin 1)
- PTK2B (protein tyrosine kinase 2 beta)
- RAB44 (RAB44, member RAS oncogene family)
- RNF8 (ring finger protein 8)
- SANBR (SANT and BTB domain regulator of CSR)
- SBNO2 (strawberry notch homolog 2)
- SCN11A (sodium voltage-gated channel alpha subunit 11)
- SEMA4A (semaphorin 4A)
- SLAMF1 (signaling lymphocytic activation molecule family member 1)
- SLAMF6 (SLAM family member 6)
- SLC18A2 (solute carrier family 18 member A2)
- SPN (sialophorin)
- ST3GAL1 (ST3 beta-galactoside alpha-2,3-sialyltransferase 1)
- STAT3 (signal transducer and activator of transcription 3)
- STX11 (syntaxin 11)
- STXBP2 (syntaxin binding protein 2)
- STXBP3 (syntaxin binding protein 3)
- SYK (spleen associated tyrosine kinase)
- TBX21 (T-box transcription factor 21)
- TCIM (transcriptional and immune response regulator)
- TMEM98 (transmembrane protein 98)
- TNF (tumor necrosis factor)
- TNFSF18 (TNF superfamily member 18)
- TREM2 (triggering receptor expressed on myeloid cells 2)
- TYROBP (transmembrane immune signaling adaptor TYROBP)
- VAMP7 (vesicle associated membrane protein 7)
- VAMP8 (vesicle associated membrane protein 8)

Identifier: GO:0002263
Parent terms: is a cell activation; is a immune effector process; part of immune response
Child terms with annotated genes: endothelial cell activation involved in immune response (1); astrocyte activation involved in immune response (2); leukocyte activation involved in immune response (101)
